# negative regulation of DNA binding

Organism: Macaca mulatta
Source: Gene Ontology annotations
Aspect: biological process
Evidence codes: ISS sequence or structural similarity

Any process that stops or reduces the frequency, rate or extent of DNA binding. DNA binding is any process in which a gene product interacts selectively with DNA (deoxyribonucleic acid).

Genes annotated directly (1):
- HMGA2 (high mobility group AT-hook 2): involved in, ISS

Identifier: GO:0043392
Synonyms: down regulation of DNA binding; down-regulation of DNA binding; downregulation of DNA binding
Parent terms: is a negative regulation of binding; is a regulation of DNA binding
